MRPL51 (Homo sapiens): relations recorded in curated interaction databases

MRPL51 interacts with ALYREF (IntAct/BioGRID) [PMID 30833792]; ATAD3A (IntAct) [PMID 22453275]; AUH (BioGRID) [PMID 32877691]; AURKAIP1 (IntAct) [PMID 32737313]; C1QBP (BioGRID) [PMID 32877691]; CHCHD1 (IntAct) [PMID 32737313]; DAP3 (IntAct) [PMID 32737313]; FAM120A (BioGRID) [PMID 33961781]; FASTKD2 (BioGRID) [PMID 33961781]; FEM1A (BioGRID) [PMID 33961781]; FOXB1 (IntAct/BioGRID) [PMID 25609649]; FTL (BioGRID) [PMID 33961781]; GADD45GIP1 (IntAct/BioGRID) [PMID 25278503, 28892042, 32737313, 33961781]; GFM1 (IntAct/BioGRID) [PMID 32737313, 32877691]; GNL3 (BioGRID) [PMID 33961781]; H1-7 (BioGRID) [PMID 33961781]; H2AB2 (BioGRID) [PMID 33961781]; H2AB3 (BioGRID) [PMID 33961781]; HIF1AN (IntAct) [PMID 29426014]; HNF4A (BIND) [PMID 14988562]; HNRNPU (BioGRID) [PMID 22939629]; HSCB (IntAct/BioGRID) [PMID 28380382]; LAMTOR3 (BioGRID) [PMID 22939629]; MAGEA9 (BioGRID) [PMID 33961781]; MAGEA9B (BioGRID) [PMID 33961781].
MRPL51 interacts with MALSU1 (IntAct/BioGRID) [PMID 28892042, 33961781]; MCAT (BioGRID) [PMID 33961781]; MDH2 (BioGRID) [PMID 32877691]; METTL17 (BioGRID) [PMID 32877691]; MIEF1 (IntAct) [PMID 28892042]; MPV17 (BioGRID) [PMID 22939629]; MRPL1 (BioGRID) [PMID 33961781]; MRPL10 (IntAct/BioGRID) [PMID 25278503, 28514442, 28892042, 32737313, 33961781]; MRPL11 (IntAct/BioGRID) [PMID 25278503, 28892042, 32737313, 32877691, 33961781]; MRPL12 (IntAct/BioGRID) [PMID 28514442, 32737313, 33961781]; MRPL13 (IntAct/BioGRID) [PMID 25278503, 28892042, 32737313, 33961781]; MRPL14 (IntAct) [PMID 25278503, 28892042, 32737313]; MRPL15 (IntAct/BioGRID) [PMID 25278503, 28892042, 32737313, 33961781]; MRPL16 (IntAct/BioGRID) [PMID 25278503, 28892042, 32737313, 33961781]; MRPL17 (IntAct/BioGRID) [PMID 25278503, 28892042, 32737313, 33961781]; MRPL18 (IntAct/BioGRID) [PMID 25278503, 28892042, 33961781]; MRPL19 (IntAct/BioGRID) [PMID 25278503, 28892042, 32737313, 33961781]; MRPL2 (IntAct/BioGRID) [PMID 25278503, 28892042, 32737313, 33961781]; MRPL20 (IntAct/BioGRID) [PMID 25278503, 28892042, 32737313, 33961781]; MRPL21 (IntAct/BioGRID) [PMID 22939629, 25278503, 28892042, 32737313, 33961781]; MRPL22 (IntAct/BioGRID) [PMID 25278503, 28892042, 33961781]; MRPL23 (IntAct/BioGRID) [PMID 22939629, 25278503, 28892042, 32737313, 33961781]; MRPL24 (IntAct/BioGRID) [PMID 22939629, 25278503, 28892042, 32737313, 33961781]; MRPL27 (IntAct/BioGRID) [PMID 25278503, 28892042, 32737313, 33961781]; MRPL28 (IntAct/BioGRID) [PMID 25278503, 28892042, 32737313, 33961781].
MRPL51 interacts with MRPL3 (IntAct/BioGRID) [PMID 25278503, 28892042, 32737313, 33961781]; MRPL30 (IntAct/BioGRID) [PMID 25278503, 28892042, 32737313, 33961781]; MRPL32 (IntAct/BioGRID) [PMID 25278503, 28892042, 32737313, 33961781]; MRPL33 (IntAct/BioGRID) [PMID 25278503, 28892042, 32737313, 33961781]; MRPL34 (IntAct) [PMID 25278503, 28892042, 32737313]; MRPL35 (IntAct/BioGRID) [PMID 25278503, 28892042, 32737313, 33961781]; MRPL36 (IntAct) [PMID 25278503, 28892042, 32737313]; MRPL37 (IntAct/BioGRID) [PMID 22939629, 25278503, 28514442, 28892042, 32737313, 33961781]; MRPL38 (IntAct/BioGRID) [PMID 22939629, 25278503, 28892042, 32737313, 33961781]; MRPL39 (IntAct/BioGRID) [PMID 25278503, 26186194, 28514442, 28892042, 32737313, 33961781]; MRPL4 (IntAct/BioGRID) [PMID 25278503, 26186194, 26344197, 28514442, 28892042, 32737313 and 1 more]; MRPL40 (IntAct/BioGRID) [PMID 22939629, 25278503, 28892042, 32737313, 33961781]; MRPL41 (IntAct/BioGRID) [PMID 22939629, 25278503, 28514442, 28892042, 32737313, 33961781]; MRPL42 (IntAct/BioGRID) [PMID 25278503, 28514442, 28892042, 32737313, 33961781]; MRPL43 (IntAct/BioGRID) [PMID 25278503, 28892042, 32737313, 33961781]; MRPL44 (IntAct/BioGRID) [PMID 22939629, 25278503, 28892042, 32737313, 33961781]; MRPL45 (IntAct/BioGRID) [PMID 22939629, 25278503, 28892042, 32737313, 33961781]; MRPL46 (IntAct/BioGRID) [PMID 25278503, 28892042, 32737313, 33961781]; MRPL47 (IntAct/BioGRID) [PMID 25278503, 26186194, 28514442, 28892042, 32737313, 33961781]; MRPL48 (IntAct/BioGRID) [PMID 25278503, 28892042, 32737313, 33961781]; MRPL49 (IntAct/BioGRID) [PMID 25278503, 28892042, 32737313, 33961781]; MRPL50 (IntAct/BioGRID) [PMID 25278503, 26496610, 28514442, 28892042, 32737313, 33961781]; MRPL52 (IntAct/BioGRID) [PMID 22939629, 25278503, 28892042, 33961781]; MRPL53 (IntAct/BioGRID) [PMID 25278503, 28892042, 32737313, 33961781]; MRPL54 (IntAct) [PMID 28892042, 32737313].
MRPL51 interacts with MRPL55 (IntAct/BioGRID) [PMID 22939629, 28892042, 32737313, 33961781]; MRPL57 (IntAct/BioGRID) [PMID 25278503, 28892042, 32737313, 33961781]; MRPL58 (IntAct/BioGRID) [PMID 20186120, 22939629, 25278503, 28892042, 32737313, 32877691 and 1 more]; MRPL9 (IntAct/BioGRID) [PMID 25278503, 26496610, 28892042, 32737313, 33961781]; MRPS10 (IntAct) [PMID 32737313]; MRPS11 (IntAct) [PMID 32737313]; MRPS12 (IntAct) [PMID 32737313]; MRPS14 (IntAct) [PMID 32737313]; MRPS15 (IntAct) [PMID 32737313]; MRPS16 (IntAct) [PMID 32737313]; MRPS17 (IntAct) [PMID 32737313]; MRPS18A (IntAct/BioGRID) [PMID 25278503, 28892042, 32737313, 33961781]; MRPS18B (IntAct) [PMID 32737313]; MRPS18C (IntAct) [PMID 32737313]; MRPS2 (IntAct) [PMID 32737313]; MRPS21 (IntAct) [PMID 32737313]; MRPS22 (IntAct) [PMID 32737313]; MRPS23 (IntAct) [PMID 32737313]; MRPS24 (IntAct) [PMID 32737313]; MRPS25 (IntAct) [PMID 32737313]; MRPS26 (IntAct) [PMID 32737313]; MRPS27 (IntAct) [PMID 32737313]; MRPS28 (IntAct) [PMID 32737313]; MRPS30 (IntAct/BioGRID) [PMID 25278503, 26186194, 28514442, 28892042, 32737313, 33961781]; MRPS31 (IntAct) [PMID 32737313].
MRPL51 interacts with MRPS33 (IntAct) [PMID 32737313]; MRPS34 (IntAct) [PMID 32737313]; MRPS35 (IntAct) [PMID 32737313]; MRPS5 (IntAct) [PMID 32737313]; MRPS6 (IntAct) [PMID 32737313]; MRPS7 (IntAct) [PMID 32737313]; MRPS9 (IntAct) [PMID 32737313]; MSI1 (BioGRID) [PMID 33961781]; MTERF3 (BioGRID) [PMID 33961781]; MTG1 (BioGRID) [PMID 32877691]; MTIF3 (BioGRID) [PMID 32877691]; MTRES1 (BioGRID) [PMID 32877691]; MTRF1 (BioGRID) [PMID 32877691]; MTRF1L (BioGRID) [PMID 32877691]; MTRFR (BioGRID) [PMID 32877691]; MYC (BioGRID) [PMID 35013218, 36424410]; MYCN (BioGRID) [PMID 35013218]; NDUFAB1 (IntAct) [PMID 28892042]; NEIL1 (BioGRID) [PMID 33961781]; NGRN (BioGRID) [PMID 32877691, 33961781]; NUDT8 (BioGRID) [PMID 33961781]; OXA1L (BioGRID) [PMID 20601428]; PAFAH2 (BioGRID) [PMID 33961781]; PDGFB (IntAct/BioGRID) [PMID 28514442, 33961781]; PIPSL (BioGRID) [PMID 33961781].
MRPL51 interacts with PMPCB (BioGRID) [PMID 32877691]; PPP1R9B (BioGRID) [PMID 33961781]; PRR3 (BioGRID) [PMID 33961781]; PSME3 (BioGRID) [PMID 35271311]; PSMG3 (BioGRID) [PMID 33961781]; PTCD1 (BioGRID) [PMID 33961781]; PTCD3 (IntAct) [PMID 32737313]; RBMS2 (BioGRID) [PMID 33961781]; RBMS3 (BioGRID) [PMID 33961781]; RCC1L (BioGRID) [PMID 33961781]; RHOG (BioGRID) [PMID 31871319]; RPL13 (BioGRID) [PMID 33961781]; RPL13A (BioGRID) [PMID 33961781]; RPL17 (BioGRID) [PMID 33961781]; RPL18 (IntAct/BioGRID) [PMID 28514442]; RPL19 (BioGRID) [PMID 33961781]; RPL26 (BioGRID) [PMID 33961781]; RPL27A (BioGRID) [PMID 33961781]; RPL3 (BioGRID) [PMID 33961781]; RPL36AL (BioGRID) [PMID 33961781]; RPL37 (BioGRID) [PMID 33961781]; RPL6 (BioGRID) [PMID 33961781]; RPS18 (BioGRID) [PMID 22939629]; RPS8 (IntAct/BioGRID) [PMID 26186194, 28514442, 33961781]; RPS9 (BioGRID) [PMID 33961781].
MRPL51 interacts with RPUSD3 (BioGRID) [PMID 33961781]; RPUSD4 (BioGRID) [PMID 33961781]; S100A2 (BioGRID) [PMID 33961781]; SNRNP70 (BioGRID) [PMID 29802200]; SRSF3 (BioGRID) [PMID 33961781]; SRSF4 (BioGRID) [PMID 33961781]; SRSF7 (BioGRID) [PMID 33961781]; TACO1 (BioGRID) [PMID 32877691]; TBRG4 (BioGRID) [PMID 32877691]; TIMM10B (BioGRID) [PMID 33961781]; TMEM177 (BioGRID) [PMID 22939629]; TRUB2 (BioGRID) [PMID 32877691, 33961781]; TSFM (BioGRID) [PMID 32877691]; TUFM (BioGRID) [PMID 32877691]; UBAC1 (BioGRID) [PMID 33961781]; YARS2 (BioGRID) [PMID 33961781]; YBX1 (BioGRID) [PMID 33961781]; YBX2 (BioGRID) [PMID 33961781]; ZBTB47 (BioGRID) [PMID 33961781].
MRPL51 is in a complex with DAP3 (CORUM) [PMID 14681386]; GADD45GIP1 (IntAct) [PMID 14681455, 25838379, 26789594, 27023846]; KGD4 (CORUM) [PMID 14681386]; LACTB (CORUM) [PMID 14681386]; MRPL1 (IntAct/CORUM) [PMID 14681386, 14681455, 25838379, 26789594, 27023846]; MRPL10 (IntAct/CORUM) [PMID 14681386, 14681455, 25838379, 26789594, 27023846]; MRPL11 (IntAct/CORUM) [PMID 14681386, 14681455, 25838379, 26789594, 27023846]; MRPL12 (IntAct/CORUM) [PMID 14681386, 14681455, 25838379, 26789594, 27023846]; MRPL13 (IntAct/CORUM) [PMID 14681386, 14681455, 25838379, 26789594, 27023846]; MRPL14 (IntAct/CORUM) [PMID 14681386, 14681455, 25838379, 26789594, 27023846]; MRPL15 (IntAct/CORUM) [PMID 14681386, 14681455, 25838379, 26789594, 27023846]; MRPL16 (IntAct/CORUM) [PMID 14681386, 14681455, 25838379, 26789594, 27023846]; MRPL17 (IntAct/CORUM) [PMID 14681386, 14681455, 25838379, 26789594, 27023846]; MRPL18 (IntAct/CORUM) [PMID 14681386, 14681455, 25838379, 26789594, 27023846]; MRPL19 (IntAct/CORUM) [PMID 14681386, 14681455, 25838379, 26789594, 27023846]; MRPL2 (IntAct/CORUM) [PMID 14681386, 14681455, 25838379, 26789594, 27023846]; MRPL20 (IntAct/CORUM) [PMID 14681386, 14681455, 25838379, 26789594, 27023846]; MRPL21 (IntAct/CORUM) [PMID 14681386, 14681455, 25838379, 26789594, 27023846]; MRPL22 (IntAct/CORUM) [PMID 14681386, 14681455, 25838379, 26789594, 27023846]; MRPL23 (IntAct/CORUM) [PMID 14681386, 14681455, 25838379, 26789594, 27023846]; MRPL24 (IntAct/CORUM) [PMID 14681386, 14681455, 25838379, 26789594, 27023846]; MRPL27 (IntAct/CORUM) [PMID 14681386, 14681455, 25838379, 26789594, 27023846]; MRPL28 (IntAct/CORUM) [PMID 14681386, 14681455, 25838379, 26789594, 27023846]; MRPL3 (IntAct/CORUM) [PMID 14681386, 14681455, 25838379, 26789594, 27023846]; MRPL30 (IntAct/CORUM) [PMID 14681386, 14681455, 25838379, 26789594, 27023846].
MRPL51 is in a complex with MRPL32 (IntAct/CORUM) [PMID 14681386, 14681455, 25838379, 26789594, 27023846]; MRPL33 (IntAct/CORUM) [PMID 14681386, 14681455, 25838379, 26789594, 27023846]; MRPL34 (IntAct/CORUM) [PMID 14681386, 14681455, 25838379, 26789594, 27023846]; MRPL35 (IntAct/CORUM) [PMID 14681386, 14681455, 25838379, 26789594, 27023846]; MRPL36 (IntAct/CORUM) [PMID 14681386, 14681455, 25838379, 26789594, 27023846]; MRPL37 (IntAct/CORUM) [PMID 14681386, 14681455, 25838379, 26789594, 27023846]; MRPL38 (IntAct/CORUM) [PMID 14681386, 14681455, 25838379, 26789594, 27023846]; MRPL39 (IntAct/CORUM) [PMID 14681386, 14681455, 25838379, 26789594, 27023846]; MRPL4 (IntAct/CORUM) [PMID 14681386, 14681455, 25838379, 26789594, 27023846]; MRPL40 (IntAct/CORUM) [PMID 14681386, 14681455, 25838379, 26789594, 27023846]; MRPL41 (IntAct/CORUM) [PMID 14681386, 14681455, 25838379, 26789594, 27023846]; MRPL42 (IntAct/CORUM) [PMID 14681386, 14681455, 25838379, 26789594, 27023846]; MRPL43 (IntAct/CORUM) [PMID 14681386, 14681455, 25838379, 26789594, 27023846]; MRPL44 (IntAct/CORUM) [PMID 14681386, 14681455, 25838379, 26789594, 27023846]; MRPL45 (IntAct/CORUM) [PMID 14681386, 14681455, 25838379, 26789594, 27023846]; MRPL46 (IntAct/CORUM) [PMID 14681386, 14681455, 25838379, 26789594, 27023846]; MRPL47 (IntAct/CORUM) [PMID 14681386, 14681455, 25838379, 26789594, 27023846]; MRPL48 (IntAct/CORUM) [PMID 14681386, 14681455, 25838379, 26789594, 27023846]; MRPL49 (IntAct/CORUM) [PMID 14681386, 14681455, 25838379, 26789594, 27023846]; MRPL50 (IntAct/CORUM) [PMID 14681386, 14681455, 25838379, 26789594, 27023846]; MRPL52 (IntAct/CORUM) [PMID 14681386, 14681455, 25838379, 26789594, 27023846]; MRPL53 (IntAct/CORUM) [PMID 14681386, 14681455, 25838379, 26789594, 27023846]; MRPL54 (IntAct/CORUM) [PMID 14681386, 14681455, 25838379, 26789594, 27023846]; MRPL55 (IntAct/CORUM) [PMID 14681386, 14681455, 25838379, 26789594, 27023846]; MRPL57 (IntAct) [PMID 14681455, 25838379, 26789594, 27023846].
MRPL51 is in a complex with MRPL58 (IntAct) [PMID 14681455, 25838379, 26789594, 27023846]; MRPL9 (IntAct/CORUM) [PMID 14681386, 14681455, 25838379, 26789594, 27023846]; MRPS10 (CORUM) [PMID 14681386]; MRPS11 (CORUM) [PMID 14681386]; MRPS12 (CORUM) [PMID 14681386]; MRPS14 (CORUM) [PMID 14681386]; MRPS15 (CORUM) [PMID 14681386]; MRPS16 (CORUM) [PMID 14681386]; MRPS17 (CORUM) [PMID 14681386]; MRPS18A (IntAct/CORUM) [PMID 14681386, 14681455, 25838379, 26789594, 27023846]; MRPS18B (CORUM) [PMID 14681386]; MRPS18C (CORUM) [PMID 14681386]; MRPS2 (CORUM) [PMID 14681386]; MRPS21 (CORUM) [PMID 14681386]; MRPS22 (CORUM) [PMID 14681386]; MRPS23 (CORUM) [PMID 14681386]; MRPS24 (CORUM) [PMID 14681386]; MRPS25 (CORUM) [PMID 14681386]; MRPS26 (CORUM) [PMID 14681386]; MRPS27 (CORUM) [PMID 14681386]; MRPS28 (CORUM) [PMID 14681386]; MRPS30 (IntAct/CORUM) [PMID 14681386, 14681455, 25838379, 26789594, 27023846]; MRPS31 (CORUM) [PMID 14681386]; MRPS33 (CORUM) [PMID 14681386]; MRPS34 (CORUM) [PMID 14681386].
MRPL51 is in a complex with MRPS35 (CORUM) [PMID 14681386]; MRPS5 (CORUM) [PMID 14681386]; MRPS6 (CORUM) [PMID 14681386]; MRPS7 (CORUM) [PMID 14681386]; MRPS9 (CORUM) [PMID 14681386].